B cell, Blood, Leukemia
Homo sapiens, CellMarker 2.0

Cell Ontology: CL:0000236
Papers: Natural display of nuclear-encoded RNA on the cell surface and its impact on cell interaction. Genome biology 2020 (PMID 32907628)
Tissue: Blood
Condition: Leukemia

Marker genes (2):
- CD19 (CD19 molecule): experiment (PMID 32907628)
- MS4A1 (membrane spanning 4-domains A1): experiment (PMID 32907628)
